Organism: Mus musculus
Source: miEAA, GO Annotations indirect mature

microRNAs (2):
- mmu-miR-149-5p
- mmu-miR-24-3p

microRNA set: leukocyte migration involved in immune response (GO:0002522)
